Organism: Rattus norvegicus
Source: Reactome, Enrichment Map gene sets
Note: members projected from human orthologs

Genes (8):
- Ppp3cb (protein phosphatase 3 catalytic subunit beta)
- Nfatc1 (nuclear factor of activated T-cells 1)
- Nfatc3 (nuclear factor of activated T-cells 3)
- Ppp3ca (protein phosphatase 3 catalytic subunit alpha)
- Fkbp1a (FKBP prolyl isomerase 1A)
- Calm3 (calmodulin 3)
- Nfatc2 (nuclear factor of activated T-cells 2)
- Ppp3r1 (protein phosphatase 3, regulatory subunit B, alpha)

Pathway: Calcineurin activates NFAT
Identifier: R-RNO-2025928.1
